eukaryotic 43S preinitiation complex
Dictyostelium discoideum, Gene Ontology annotations

A protein complex composed of the 40S ribosomal subunit plus eIF1, eIF1A, eIF3, eIF5, and eIF2-GTP-bound methionyl-initiator methionine tRNA.

Identifier: GO:0016282
Synonyms: eukaryotic 43S pre-initiation complex
Parent terms: is a cytosolic translation preinitiation complex
Aspect: cellular component
Evidence codes: IBA biological aspect of ancestor; IEA electronic annotation

Genes annotated directly (2):
- eIF1 (eukaryotic translation initiation factor 1): part of, IBA
- eIF3s3 (Mov34/MPN/PAD-1 family protein): part of, IBA; IEA

Genes annotated directly: part of, IEA (12):
- eIF3s6 (eIF-3 p48)
- eIF3s10 (eIF-3 theta)
- eIF3s9 (RNA recognition motif-containing protein RRM)
- eIF3s8 (eIF-3 p110)
- eIF3s12 (eukaryotic translation initiation factor 3, subunit 12)
- eIF3s6ip (eukaryotic translation initiation factor 3 subunit 6 interacting protein)
- DDB_G0287005 (proteasome component region PCI domain-containing protein)
- eif3d (eIF-3 zeta)
- eIF3s4 (RNA recognition motif-containing protein RRM)
- eIF3s1 (eIF-3 alpha)
- eIF3s5 (Mov34/MPN/PAD-1 family protein)
- eIF3s2 (WD40 repeat-containing protein)
